Organism: Homo sapiens
Source: GeneSigDB
Tissue: ProteinKinases
Study organism: Human
Platform: Custom cDNA Array
Source paper: PMID 12509443, Table11

Genes (110):
AKT3, ANOS1, ARHGAP29, B3GNT2, BCL2, BCL2L2, BIRC3, C7, CBLN1, CCL2, CCL3, CCL3L1, CCL4L2, CCND3, CCNO, CD55, CENPA, CHL1, CITED2, CPSF6, CSF1, CSF3, CTF1, CXCL1, CXCL10,
CXCL2, CXCL3, CXCL8, CXCR4, CYP1B1, DDX3X, DDX3Y, DUSP2, EGR2, ESM1, FGF9, GAD1, GCH1, GCNT1, GFI1, GFPT1, GLS, HBEGF, HIF1A, ICAM5, IER3, IL1A, IL1B, IRF1, ITGA2,
ITGAV, ITPKB, JUN, JUNB, KBTBD11, KCNA3, KLF10, LIF, LPL, MAP2K6, MBL2, MORC2, MYC, NAB1, NAV3, NET1, NFE2L2, NFKB2, NFKBIA, NOMO3, NR4A1, NR4A3, OLR1, OSGIN2, PCDH8,
PDE4B, PHACTR2, PIM1, PLAU, PLK2, PLK3, PMAIP1, PPAT, PPP1R15A, PPP1R8, PTGER2, PTGER3, PTGS2, PTPN1, RASGRP1, REL, RGS16, RIPK2, SERPINB2, SLC9A6, SNAI1, SNX19, SOX9, SREBF1, TFAP2C,
TGFBR3, THBD, TLR3, TNF, TNFAIP3, TNFAIP6, TRIM66, TWIST1, XBP1, ZBTB43

Signature: ProteinKinases_Frevel03_112genes
Table 1. AU-rich mRNAs induced or repressed in THP-1 cells after 2 h of LPS treatment ~Data were collected from 13 independent cell treatments. Genes shown changed twofold up or down in at least five treatments. Change is the average from all measurements for this gene centered around 1  meaning no change. *Number of times the gene showed a twofold change/number of measurements for this gene. **The IL8 probe was cloned at the Lerner Research Institute.
